Organism: Homo sapiens
Source: Harmonizome dataset COMPARTMENTS Curated Protein Localization Evidence Scores
Set type: cellular component
Association: protein-cellular component associations by integrating evidence from manual literature curation
Measurement: association by literature curation

Genes (55):
- SERPINA5 (serpin family A member 5)
- SELP (selectin P)
- SPARC (secreted protein acidic and cysteine rich)
- LAMP2 (lysosome associated membrane protein 2)
- SYT1 (synaptotagmin 1)
- ABCC4 (ATP binding cassette subfamily C member 4 (PEL blood group))
- ICA1 (islet cell autoantigen 1)
- CD36 (CD36 molecule (CD36 blood group))
- TMED10 (transmembrane p24 trafficking protein 10)
- EXOC3 (exocyst complex component 3)
- CD63 (CD63 molecule)
- ITPR1 (inositol 1,4,5-trisphosphate receptor type 1)
- CA4 (carbonic anhydrase 4)
- VAMP2 (vesicle associated membrane protein 2)
- VAMP8 (vesicle associated membrane protein 8)
- SLC30A8 (solute carrier family 30 member 8)
- SLC30A5 (solute carrier family 30 member 5)
- EQTN (equatorin)
- CD9 (CD9 molecule)
- RAB26 (RAB26, member RAS oncogene family)
- ITGA2B (integrin subunit alpha 2b)
- SLC11A1 (solute carrier family 11 member 1)
- CUZD1 (CUB and zona pellucida like domains 1)
- ZP3 (zona pellucida glycoprotein 3)
- CPE (carboxypeptidase E)
- ITGB3 (integrin subunit beta 3)
- DMBT1 (deleted in malignant brain tumors 1)
- ADAM8 (ADAM metallopeptidase domain 8)
- TEKT3 (tektin 3)
- TMED2 (transmembrane p24 trafficking protein 2)
- ABCA3 (ATP binding cassette subfamily A member 3)
- IFT88 (intraflagellar transport 88)
- TEX101 (testis expressed 101)
- CD46 (CD46 molecule)
- RPH3AL (rabphilin 3A like (without C2 domains))
- CLCA1 (chloride channel accessory 1)
- TRIP11 (thyroid hormone receptor interactor 11)
- SCAMP1 (secretory carrier membrane protein 1)
- TMEM190 (transmembrane protein 190)
- KCNQ1 (potassium voltage-gated channel subfamily Q member 1)
- ZG16 (zymogen granule protein 16)
- IZUMO1 (izumo sperm-oocyte fusion 1)
- SYT9 (synaptotagmin 9)
- PCSK4 (proprotein convertase subtilisin/kexin type 4)
- SPACA1 (sperm acrosome associated 1)
- FLOT2 (flotillin 2)
- SUN1 (Sad1 and UNC84 domain containing 1)
- BSG (basigin (Ok blood group))
- RAB27B (RAB27B, member RAS oncogene family)
- CAV2 (caveolin 2)
- CAV1 (caveolin 1)
- LAMP3 (lysosome associated membrane protein 3)
- PAM (peptidylglycine alpha-amidating monooxygenase)
- RAB27A (RAB27A, member RAS oncogene family)
- SYCN (syncollin)

Gene set: secretory granule membrane
The lipid bilayer surrounding a secretory granule. (Gene Ontology, GO_0030667)
